# PMC2787730__F9

Organism: Homo sapiens
Source: Harmonizome dataset PFOCR Pathway Figure Associations 2024
Set type: pathway
Association: protein-pathway associations extracted from figures in published literature
Measurement: association by literature curation

TNF- A-inducible genes that were specifically downregulated after DC treatment but not by C95 curcumin: the cytokine and cytokine-receptor interaction pathway (Pathway Figure Optical Character Recognition, )

Genes (51):
CCL13, CCL14, CCL15, CCL16, CCL19, CCL20, CCL21, CCL23, CCL25, CCL3, CCL4, CCL7, CCR2, CCR3, CCR4, CCR6, CCR7, CCR9, CNTF, CNTFR, CSF2, CSF2RB, CSF3, CSF3R, CTF1,
CXCL12, CXCL13, CXCL14, IL11, IL11RA, IL15, IL15RA, IL2, IL21, IL2RA, IL2RB, IL2RG, IL3, IL3RA, IL4, IL6, IL6R, IL7, IL7R, IL9, IL9R, LEP, LEPR, LIF, LIFR,
OSM

Study: PMC2787730
Link: https://pfocr.wikipathways.org/figures/PMC2787730__F9.html
